# iodide transport

Organism: Danio rerio
Source: Gene Ontology annotations
Aspect: biological process
Evidence codes: IEA electronic annotation; ISS sequence or structural similarity

The directed movement of iodide into, out of or within a cell, or between cells, by means of some agent such as a transporter or pore.

Genes annotated directly (3):
- mfsd8 (major facilitator superfamily domain containing 8): involved in, IEA
- slc5a5 (solute carrier family 5 member 5): involved in, IEA
- slc5a8l (solute carrier family 5 member 8, like): involved in, ISS

Identifier: GO:0015705
Parent terms: is a monoatomic anion transport; is a inorganic anion transport
